adenocarcinoma in situ
Rattus norvegicus, Alliance of Genome Resources disease annotations

An in situ carcinoma that derives from epithelial cells of glandular origin.

Identifier: DOID:4943
Synonyms: Intraepithelial Adenocarcinoma; intraepithelial adenocarcinomas; Preinvasive Adenocarcinoma; preinvasive adenocarcinomas
Parent terms: is a adenocarcinoma; is a in situ carcinoma; is a Morphological and Microscopic Findings
Evidence codes: IEA electronic annotation

Associated genes (1):
- Fancf (FA complementation group F): implicated via orthology, IEA based on FANCF (Hsa)
